GO term: regulation of male gonad development
Species: Macaca mulatta
Database: Gene Ontology annotations
Description: Any process that modulates the frequency, rate or extent of male gonad development.
Identifier: GO:2000018
Synonyms: regulation of testicular development; regulation of testis development
Parent terms: is a regulation of gonad development
Regulates: regulates male gonad development
Child terms with annotated genes: negative regulation of male gonad development (1); positive regulation of male gonad development (6)
Aspect: biological process
Evidence codes: IBA biological aspect of ancestor

Genes annotated directly (2):
- INSL3 (insulin like 3): involved in, IBA
- LOC114675602: involved in, IBA

Further genes annotated to more specific terms (7):
- CITED2 (Cbp/p300 interacting transactivator with Glu/Asp rich carboxy-terminal domain 2)
- DHX37 (DEAH-box helicase 37)
- NR5A1 (nuclear receptor subfamily 5 group A member 1)
- SOX9 (SRY-box transcription factor 9)
- SRY (sex determining region Y)
- WNT4 (Wnt family member 4)
- ZFPM2 (zinc finger protein, FOG family member 2)
